# protein histidine kinase activity

Organism: Schizosaccharomyces pombe
Source: Gene Ontology annotations
Aspect: molecular function
Evidence codes: IEA electronic annotation

Catalysis of the reaction: ATP + protein L-histidine = ADP + protein phospho-L-histidine.

Genes annotated directly (3):
- mak1 (phosphorelay sensor kinase Mak1): enables, IEA
- mak2 (phosphorelay sensor kinase Mak2): enables, IEA
- mak3 (phosphorelay sensor kinase Mak3): enables, IEA

Identifier: GO:0004673
Synonyms: histidine kinase activity; protein-histidine kinase activity
Parent terms: is a protein kinase activity; is a phosphotransferase activity, nitrogenous group as acceptor
Child terms with annotated genes: phosphorelay sensor kinase activity (3)
